Serotonergic synapse
Mus musculus, miEAA, KEGG mature

microRNAs (174):
mmu-let-7b-5p mmu-miR-101a-3p mmu-miR-106a-5p mmu-miR-10a-5p mmu-miR-10b-5p mmu-miR-1187 mmu-miR-1192 mmu-miR-1195 mmu-miR-1198-5p mmu-miR-1199-5p mmu-miR-122-5p mmu-miR-124-3p mmu-miR-126a-5p mmu-miR-129-1-3p mmu-miR-129-2-3p mmu-miR-129-5p mmu-miR-133a-3p mmu-miR-134-5p mmu-miR-135a-5p mmu-miR-136-5p mmu-miR-139-5p mmu-miR-143-3p mmu-miR-145a-5p mmu-miR-149-5p mmu-miR-153-3p
mmu-miR-155-5p mmu-miR-15a-5p mmu-miR-16-5p mmu-miR-17-5p mmu-miR-181a-5p mmu-miR-181b-1-3p mmu-miR-181b-5p mmu-miR-185-5p mmu-miR-188-5p mmu-miR-1896 mmu-miR-1898 mmu-miR-1903 mmu-miR-1912-3p mmu-miR-1927 mmu-miR-1933-5p mmu-miR-1942 mmu-miR-1943-5p mmu-miR-1958 mmu-miR-1960 mmu-miR-1983 mmu-miR-199a-3p mmu-miR-199a-5p mmu-miR-199b-3p mmu-miR-19b-3p mmu-miR-1b-5p
mmu-miR-200b-3p mmu-miR-203-3p mmu-miR-20a-5p mmu-miR-216b-5p mmu-miR-2183 mmu-miR-223-3p mmu-miR-224-5p mmu-miR-24-3p mmu-miR-26a-5p mmu-miR-26b-5p mmu-miR-2861 mmu-miR-296-3p mmu-miR-297a-5p mmu-miR-297b-3p mmu-miR-297b-5p mmu-miR-297c-5p mmu-miR-298-5p mmu-miR-301b-3p mmu-miR-3059-5p mmu-miR-3064-5p mmu-miR-3071-5p mmu-miR-3082-5p mmu-miR-3085-3p mmu-miR-3086-3p mmu-miR-3087-3p
mmu-miR-3089-5p mmu-miR-3091-3p mmu-miR-3097-3p mmu-miR-30e-5p mmu-miR-3100-3p mmu-miR-3103-3p mmu-miR-3110-5p mmu-miR-324-3p mmu-miR-328-3p mmu-miR-329-3p mmu-miR-331-3p mmu-miR-335-3p mmu-miR-339-5p mmu-miR-340-5p mmu-miR-342-3p mmu-miR-345-3p mmu-miR-3470b mmu-miR-3473a mmu-miR-3473c mmu-miR-3473d mmu-miR-34b-5p mmu-miR-362-3p mmu-miR-362-5p mmu-miR-363-5p mmu-miR-370-3p
mmu-miR-377-3p mmu-miR-378a-3p mmu-miR-412-3p mmu-miR-425-5p mmu-miR-431-5p mmu-miR-451a mmu-miR-463-3p mmu-miR-466a-3p mmu-miR-466a-5p mmu-miR-466b-3p mmu-miR-466c-3p mmu-miR-466d-3p mmu-miR-466d-5p mmu-miR-466e-3p mmu-miR-466e-5p mmu-miR-466f-3p mmu-miR-466i-3p mmu-miR-466i-5p mmu-miR-466k mmu-miR-466l-5p mmu-miR-466m-3p mmu-miR-466n-3p mmu-miR-466o-3p mmu-miR-466p-3p mmu-miR-466p-5p
mmu-miR-466q mmu-miR-467f mmu-miR-467g mmu-miR-486a-5p mmu-miR-486b-5p mmu-miR-495-3p mmu-miR-503-5p mmu-miR-504-5p mmu-miR-5046 mmu-miR-5098 mmu-miR-5101 mmu-miR-511-3p mmu-miR-5113 mmu-miR-5116 mmu-miR-5125 mmu-miR-5135 mmu-miR-532-3p mmu-miR-539-5p mmu-miR-541-5p mmu-miR-542-3p mmu-miR-574-5p mmu-miR-665-3p mmu-miR-669a-3-3p mmu-miR-669a-3p mmu-miR-669e-5p
mmu-miR-669f-3p mmu-miR-669g mmu-miR-669m-3p mmu-miR-669o-3p mmu-miR-674-5p mmu-miR-686 mmu-miR-690 mmu-miR-692 mmu-miR-693-5p mmu-miR-694 mmu-miR-703 mmu-miR-706 mmu-miR-709 mmu-miR-717 mmu-miR-741-3p mmu-miR-758-3p mmu-miR-759 mmu-miR-7a-1-3p mmu-miR-7a-2-3p mmu-miR-7b-5p mmu-miR-875-3p mmu-miR-876-5p mmu-miR-882 mmu-miR-9-5p
